histone acetyltransferase activity
Homo sapiens, miEAA, miRPathDB GO Molecular function mature

microRNAs (7):
hsa-miR-1252-3p, hsa-miR-17-5p, hsa-miR-181b-5p, hsa-miR-21-5p, hsa-miR-342-5p, hsa-miR-4641, hsa-miR-571
